molybdopterin-synthase adenylyltransferase activity
Arabidopsis thaliana, Gene Ontology annotations

Catalysis of the reaction: ATP [molybdopterin-synthase sulfur-carrier protein]-Gly-Gly = diphosphate [molybdopterin-synthase sulfur-carrier protein]-Gly-Gly-AMP.

Identifier: GO:0061605
Parent terms: is a adenylyltransferase activity
Aspect: molecular function
Evidence codes: IEA electronic annotation

Genes annotated directly (1):
- CNX5 (co-factor for nitrate, reductase and xanthine dehydrogenase 5): enables, IEA
